Organism: Homo sapiens
Source: Enrichr library Jensen TISSUES
Set type: genes or proteins expressed in a tissue or cell type
Resource: http://tissues.jensenlab.org/

Genes (10):
B3GAT2, DNAJC9, IRS2, MNT, SARS1, SARS2, SGF29, SLC35B1, SNORA66, TM9SF3

Gene set: V-79_cell
